Experiment (factor, cell type, genome): FOSL1 H1HESC HG19
Species: Homo sapiens
Database: ChEA3, ENCODE ChIP-seq library
Content: genes bound by the factor in one ENCODE ChIP-seq experiment

Putative targets (188):
WDTC1 MCOLN1 HTR1B GPR4 PLEKHA8 VPS33A CAPN15 DCX USP49 ST6GALNAC5 CLVS1 MPP2 ST6GALNAC6 MCM4 OTOP2 HDLBP SMPD2 USH1G FAAH2 ZCCHC2 POLE3 SEPTIN7 NUDT3 ZSCAN32 DAGLA
PPP1R9B H2AC16 ZCCHC4 FOXC2 HNRNPA2B1 MXI1 CD2BP2 MOB3C ZNF174 CAPNS1 TGFB1I1 EPC2 GPR61 DHRS2 EPHA3 ZC3H7B LINC00235 NTNG1 PPP6R3 FIZ1 MAGI1 ZNF646 P3H3 SMYD2 PXK
AP2A2 P3H4 XK XKRX SBK1 HES7 CRAT WASF2 ASPNAT DICER1-AS1 WASH3P NUDT9 SEPTIN2 SLC35B1 GGN PSTPIP2 FKBP10 ZNF668 FMNL1 TDP1 TTC9B CBX3 TMEM35A UGDH LOXL1
GAMT CROCC PLEKHB2 PPIL6 GABARAP SLC12A5 RANBP9 SPRED3 CHST11 TSEN54 MEIS3 PTPA FOXN3 GSK3B CCDC197 DBN1 TRAF4 KCNC1 SERPINH1 SGCZ ALDH18A1 CDK5RAP3 TRABD BAD NFKBIL1
CABLES2 WDR86 PAX6 ADGRA2 WSCD1 CNTNAP2 XPO7 LRRC32 DDX17 MIR2277 RASL10B TESC MFAP2 MIR663A DRAP1 ELOVL6 ADAM12 PCCA SLC6A5 FAM167A CRLF3 ISM1 SLC39A10 ATR CLK4
WASH2P PIK3IP1 SLC4A11 ZNF524 CROCCP3 PRKDC SNX16 NKAIN2 DUSP28 DENND4A ATL2 SYT7 CHRNB4 THUMPD1 AKR1B1 RSPO2 DDIT4 H1-5 PRPF40A ISOC2 MIR4692 DICER1 COX16 FGF9 CASKIN2
LINC00273 RBMS2 ARL6IP6 TMEM132A RNFT2 RPL26 MNX1-AS1 ATP6V1G2 ATXN7L2 ADSS1 MIR3648-1 TIAM1 FKBP14 PLD6 MIR663B MFSD12 LIN7A CEBPA HASPIN RANBP17 SGPP2 PCSK5 RARA AMOTL1 STRBP
TNFRSF13C XXYLT1 EFCAB11 SYNDIG1 MIR618 SLC66A2 KDSR USP12 MTMR7 GPR137 SAYSD1 CPXM2 MNX1
